Organism: Xenopus tropicalis
Source: Alliance of Genome Resources disease annotations
Evidence codes: IEA electronic annotation

Associated genes (1):
- grn (granulin): implicated via orthology, IEA based on GRN (Hsa)

Disease: neuronal ceroid lipofuscinosis 11
A neuronal ceroid lipofuscinosis that is characterized by autosomal recessive inheritance with rapidly progressive visual loss due to retinal dystrophy, seizures, cerebellar ataxia, and cerebellar atrophy and has material basis in homozygous mutation in the GRN gene on chromosome 17q.
Identifier: DOID:0110732
Synonyms: CLN11
Parent terms: is a autosomal recessive disease; is a neuronal ceroid lipofuscinosis
